# FAM49B

Organism: Homo sapiens
Source: miEAA, miRTarBase mature

microRNAs (19):
hsa-let-7b-5p hsa-miR-1253 hsa-miR-128-3p hsa-miR-214-3p hsa-miR-26b-5p hsa-miR-27a-3p hsa-miR-3617-3p hsa-miR-3619-5p hsa-miR-4291 hsa-miR-4764-5p hsa-miR-526b-5p hsa-miR-580-3p hsa-miR-590-3p hsa-miR-6510-5p hsa-miR-6757-5p hsa-miR-6770-5p hsa-miR-761 hsa-miR-769-5p hsa-miR-922
